microRNA set: NONMMUG019688
Species: Mus musculus
Database: miEAA, NPInter mature

microRNAs (4):
- mmu-miR-1192
- mmu-miR-200c-3p
- mmu-miR-429-3p
- mmu-miR-495-3p
